Organism: Homo sapiens
Source: Harmonizome dataset GeneRIF Biological Term Annotations
Set type: biological term
Association: gene-biological term associations from literature-supported statements describing functions of genes
Measurement: association by literature curation

Genes (9):
CHRNA3 CHRNB4 GABRA1 P2RX1 P2RX2 P2RX3 P2RX4 P2RX6 VSNL1

Set: p2x2
